cytochrome-c oxidase activity
Homo sapiens, Harmonizome dataset GO Molecular Function Annotations 2015

Catalysis of the reaction: 4 ferrocytochrome c + O2 + 4 H+ = 4 ferricytochrome c + 2 H2O. (Gene Ontology, GO_0004129)

Link: http://amigo.geneontology.org/amigo/term/GO:0004129
Set type: molecular function

Genes (27):
COA6 COX10 COX11 COX15 COX4I1 COX4I2 COX5A COX5B COX6A1 COX6A2 COX6B1 COX6B2 COX6C COX7A1 COX7A2 COX7A2L COX7B COX7B2 COX7C COX8A COX8C COXFA4 CYB5A MT-CO1 MT-CO2
MT-CO3 SURF1
